Organism: Homo sapiens
Source: Harmonizome dataset GeneRIF Biological Term Annotations
Set type: biological term
Association: gene-biological term associations from literature-supported statements describing functions of genes
Measurement: association by literature curation

Genes (2):
- TLR2 (toll like receptor 2)
- TLR4 (toll like receptor 4)

Set: mastoparan
A member of the class of mastopyrans that is a 14-amino acid polypeptide comprising isoleucyl, asparaginyl, leucyl, lysyl, alanyl, leucyl, alanyl, alanyl, leucyl, alanyl, lysyl, lysyl, isoleucyl, and leucinamide residues coupled in sequence. It is the major active component of the venom of the vespid wasp, Vespula lewisii and causes degranulation of mast cells. (Chemical Entities of Biological Interest Ontology, CHEBI_78496)
